# Griscelli syndrome type 3

Organism: Mus musculus
Source: Alliance of Genome Resources disease annotations
Evidence codes: IEA electronic annotation

A Griscelli syndrome characterized by isolated silvery gray sheen of the hair and hypopigmentation of the skin that has material basis in mutation in the MLPH or MYO5A genes.

Associated genes (1):
- Mlph (melanophilin): implicated via orthology, IEA based on MLPH (Hsa)

Identifier: DOID:0060834
Synonyms: Griscelli-Prunieras syndrome type 3; Griscelli-Pruniéras syndrome type 3; GS3; Hypomelanosis with no immunologic or neurologic manifestations; MLPH-RELATED CONDITION
Parent terms: is a Griscelli syndrome
